Organism: Danio rerio
Source: Gene Ontology annotations
Aspect: biological process
Evidence codes: IGI genetic interaction; IMP mutant phenotype

Genes annotated directly (1):
- foxl2b (forkhead box L2b): acts upstream of or within, IGI with ZFIN:ZDB-GENO-170814-2 PMID:28193729; IMP PMID:28193729

GO term: maintenance of animal organ identity
The process in which the identity of an animal organ is maintained. Identity is considered to be the aggregate of characteristics by which a structure is recognized.
Identifier: GO:0048496
Parent terms: is a negative regulation of cell differentiation; part of animal organ development
